# PMC10248509-Data Sheet 6.CSV--GSE58294 DE-genes AND GSE66724 DE-Genes NOT Autophagy NOT GSE22255 DE-Genes NR4A2

Organism: Homo sapiens
Source: Enrichr library Rummagene transcription factors
Set type: gene sets mined from supplementary tables of open-access papers
Resource: https://rummagene.com/

Genes (438):
ABCC9, ABTB3, ACOX3, ACVR1B, ADH5, AGFG2, AHCTF1, AHDC1, AIF1, AKAP8L, AKIRIN2, AKTIP, ALB, AMPD3, ANGPT1, ANKRD10, ANO4, AP1M1, APEX2, APOL6, ARF6, ARL6IP1, ARPP19, ATF7, ATP2A2,
ATP2C1, AZIN1, BBX, BCL2L14, BCR, BIRC8, BLTP1, BRD8, BRWD1, BUB1, CACNG8, CALD1, CAND1, CAP2, CAPN7, CATSPERT, CCAR2, CCDC61, CCHCR1, CCNA2, CCND3, CCNG2, CD6, CD80, CDH11,
CDK1, CDK13, CDKN2D, CEP89, CFAP65, CGAS, CHAC1, CHD2, CHPT1, CIZ1, CKAP2, CLCA2, CLCN3, CLDN23, CLPB, CLXN, CNDP1, CRACDL, CREBRF, CT55, CTBP1, CUL5, CXADR, CXCL12, CYB5B,
CYTH3, DCAKD, DDX17, DDX20, DDX49, DEPDC1, DIP2B, DIS3, DLGAP4, DNAJC9, DPF2, DPP8, DPYD, DRC11, DUSP3, DYRK1B, EFHC1, EGLN1, EML4, EPHA7, ETNK1, EVI5L, EXOC6, FAM162A, FAM185A,
FAM217B, FAM76B, FARP1, FARSB, FBP1, FBXO33, FCRL3, FCRL5, FERMT2, FGFR1OP2, FOXP3, FRA10AC1, FRAT1, FZR1, GCLM, GET1, GLS, GPD2, GPM6A, GPR137, GPR157, GPR27, GRAMD1C, GRB2, GTF2A2,
GUCY1A2, HAPSTR1, HAVCR2, HDAC9, HEBP2, HECTD4, HELLS, HLCS, HOXD10, HSD17B1, HSD17B12, HSPA13, IBA57, IFNGR1, INF2, INSR, IRAG2, IRF5, IRGQ, IRS2, ITCH, ITFG1, ITPKB, ITSN1, JDP2,
KATNAL1, KDM4B, KDM4C, KIAA0825, KIF23, KIF4A, KIF4B, KIZ, KL, KLF7, KLHL29, KMT2A, KPNA1, KRIT1, KYNU, LCP2, LIG3, LIMCH1, LIN37, LIN7A, LMAN1, LNPEP, LRP1, LRRC28, LRRC37A,
LRRC37A2, LRRC37A3, LRRC37B, LRRFIP1, LSM14A, LYPLAL1, MACROD2, MAGEB1, MAGEB2, MAGEB4, MAML2, MAP3K20, MAP3K6, MAPK15, MAU2, MCM7, MCTP2, MED17, MEF2A, MFN1, MGAT4A, MMUT, MNT, MRPS25, MSI2,
MTA1, MTFMT, MTMR1, MYOZ2, NANS, NCLN, NDE1, NDRG2, NEDD4L, NET1, NF2, NHERF1, NODAL, NPAS3, NRDE2, NRF1, NRROS, NRXN2, NSD3, NSUN3, NSUN4, NUP98, NXPE3, OGFOD3, OLFML3,
OPRM1, OR2H1, ORC2, OSBP2, OSGIN2, OTUD7B, P2RY10, PABIR2, PAX8, PCBD2, PCGF3, PCM1, PCMTD2, PCSK2, PDE5A, PDE7A, PDGFB, PDK3, PDS5A, PDS5B, PELI1, PELI2, PHKG1, PID1, PITPNC1,
PLD3, PNKP, POLR3D, PPCDC, PPP2R5E, PPP3CC, PRUNE1, PRUNE2, PTAR1, PTGER3, PTGR3, PTPMT1, PYGO2, QTMAN, R3HDM1, RAB11FIP4, RAB2A, RASAL2, RASL11B, RASSF3, RBBP6, RBM22, RBM39, RBMS1, RBSN,
RCOR3, RDX, RECK, REL, REPS2, RFX1, RGMA, RGS12, RHOBTB3, RIMKLB, RIOX2, RIT1, RLIM, RNF125, RNMT, RO60, RORC, RPA1, RPRD1A, RPS15, RTN4IP1, RUNX2, RXFP2, RYBP, SAFB,
SALL3, SAP30, SCYL2, SCYL3, SEC62, SEMA4F, SEMA6C, SERAC1, SGCD, SGSM3, SHANK2, SIPA1L2, SKIL, SLA2, SLC16A1, SLC19A1, SLC1A3, SLC25A12, SLC29A3, SLC2A5, SLC35E1, SLC44A1, SLC45A3, SLC45A4, SLC60A1,
SLITRK4, SMAD2, SMARCA2, SMIM10L1, SNPH, SOBP, SOS1, SP3, SPAG9, SPATA24, SPATC1L, SPHK2, SPRR1B, SPRYD7, SPX, SRPK2, SRRT, SRSF5, ST14, ST8SIA4, STAB1, STAG1, STK17B, STK35, STK4,
STRN, STX17, STYXL1, SYNGR1, TACC1, TAF5, TBC1D24, TLK1, TMCC3, TMED4, TMEM97, TMLHE, TNFRSF4, TNKS, TNPO1, TOR1AIP2, TPST2, TRIM3, TRIM50, TRIM6, TRMT61A, TRPM1, TSGA10, TSHZ3, TST,
TTC28, TTN, TTPA, TTYH2, TUBA4A, TUT1, U2AF1, UBE2B, UBE2G1, UBE2I, UBE2J1, UBE3D, UBXN2B, UGT3A1, UGT3A2, UNC119B, USP2, USP32, USP48, USP6, UTP18, VCPKMT, VMO1, VPS37C, WARS1,
WDR48, WDR55, WLS, XIAP, XPNPEP3, YBX1, YIPF4, ZBTB22, ZFAND2A, ZFP42, ZFR, ZFTA, ZMYM6, ZMYND15, ZNF107, ZNF117, ZNF143, ZNF208, ZNF335, ZNF395, ZNF490, ZNF526, ZNF551, ZNF595, ZNF618,
ZNF703, ZNF708, ZNF716, ZNF718, ZNF726, ZNF728, ZNF729, ZNF732, ZNF839, ZNF90, ZNF91, ZNF99, ZYG11B

Study: PMC10248509, GSE58294, GSE66724, GSE22255
